# decreased protein phosphorylation during cellular response to micafungin

Organism: Schizosaccharomyces pombe
Source: PomBase single-locus phenotype annotations

A cellular process phenotype observed in the vegetative growth phase of the life cycle in which the phosphorylation of one or more specific proteins, or of specific protein sites, occurs to a lower extent than normal during a cellular response to micafungin.

Genes whose perturbation gives this phenotype (3):
- pmk1 (MAP kinase Pmk1): pmk1delta (deletion, Western blot assay) PMID:17881729
- ptc3 (protein phosphatase PP2C catalytic subunit Ptc3): ptc3+ (wild_type, Overexpression, Western blot assay) PMID:17881729
- ptc1 (serine/threonine protein phosphatase PP2C catalytic subunit Ptc1): ptc1+ (wild_type, Overexpression, Western blot assay) PMID:17881729

Identifier: FYPO:0005134
Synonyms: decreased protein phosphorylation during cellular response to micafungin during vegetative growth; reduced protein phosphorylation during cellular response to micafungin
Parent terms: is a decreased protein phosphorylation during vegetative growth
